Organism: Homo sapiens
Source: CellMarker 2.0
Tissue: Bladder
Condition: Muscle-invasive bladder cancer

Marker genes (1):
- PanCK: experiment (PMID 35145509)

Cell type: Cancer cell, Bladder, Muscle-invasive bladder cancer
Cell Ontology: CL:0001064
Papers: Molecular, Immunological, and Clinical Features Associated With Lymphoid Neogenesis in Muscle Invasive Bladder Cancer. Frontiers in immunology 2022 (PMID 35145509)
